# spinocerebellar ataxia 37

Organism: Homo sapiens
Source: Alliance of Genome Resources disease annotations
Evidence codes: IAGP association of genotype and phenotype

An autosomal dominant cerebellar ataxia that is characterized by progressive ataxia and dysarthria, presenting in mid-adulthood, and has material basis in mutation to the DAB1 gene.

Associated genes (1):
- DAB1 (DAB adaptor protein 1): implicated, IAGP

Identifier: DOID:0050984
Synonyms: SCA37; spinocerebellar ataxia type 37
Parent terms: is a autosomal dominant cerebellar ataxia
